Set: H3K9ac_Chondrocytes from Bone Marrow Derived Mesenchymal Stem Cell Cultured Cells
Species: Homo sapiens
Database: Harmonizome dataset Roadmap Epigenomics Histone Modification Site Profiles
Set type: histone modification site profile
Association: gene-histone modification site profile associations by modification of histone near gene in cell or tissue
Measurement: histone DNA-binding by ChIP-seq

Genes (2159):
A2M, AAGAB, AAMDC, AASS, ABCA2, ABCA5, ABCA6, ABCA7, ABCB6, ABCB7, ABCC4, ABCD1, ABCD2, ABCG2, ABHD1, ABHD11, ABHD12, ABHD2, ABL2, ABR, ABT1, ABTB1, ABTB2, ACACA, ACAD10,
ACCS, ACER2, ACER3, ACKR3, ACO2, ACSF3, ACSM3, ACTR10, ACTR3C, ACVR1C, ACVR2B, ADAM12, ADAM17, ADAMTS14, ADAMTS3, ADAMTS7, ADAMTSL4, ADAMTSL5, ADAT3, ADCK1, ADCY3, ADD1, ADGB, ADGRD1, ADGRG6,
ADGRL4, ADIPOR2, ADIRF, ADORA1, ADSL, AFAP1L1, AFG1L, AFTPH, AGA, AGBL2, AGMAT, AGPAT5, AGT, AGTR1, AHCYL2, AK5, AK7, AK9, AKAP1, AKAP10, AKAP12, AKR1B1, AKR7A2, AKTIP, ALDH1B1,
ALDH5A1, ALG11, ALG6, ALG8, ALKBH1, ALKBH6, ALOXE3, ALS2CL, AMDHD1, AMIGO1, AMN1, AMOT, AMPD2, AMPD3, AMZ2P1, ANAPC1, ANGPT1, ANKH, ANKMY2, ANKRD24, ANKRD26, ANKRD28, ANKRD36, ANKRD36B, ANKRD45,
ANKRD6, ANKS1A, ANLN, ANP32B, ANTKMT, ANXA4, AOX1, AP1S2, APBB1, APBB2, APC, APCDD1L, APLP2, APOOL, APPBP2, ARB2A, ARFRP1, ARHGAP12, ARHGAP19, ARHGAP19-SLIT1, ARHGAP26, ARHGEF10L, ARHGEF12, ARHGEF2, ARHGEF3,
ARID2, ARID3A, ARL1, ARL15, ARL3, ARMC10, ARMC3, ARMC6, ARNT2, ARSD, ARSG, ARSI, ASAH1, ASAP1, ASB3, ASB8, ASCC1, ASF1A, ASH1L, ASPHD1, ATAD2B, ATF6, ATG16L1, ATG16L2, ATG2B,
ATG4A, ATG4D, ATIC, ATM, ATMIN, ATP11A, ATP5PD, ATP6V0A1, ATP7A, ATP8A1, ATP8B3, ATXN7L1, B3GALT5-AS1, B4GALT6, BAHD1, BANF1, BBOF1, BBS2, BBS4, BBS7, BBS9, BCAP29, BCAP31, BCAS3, BCAT2,
BCL3, BCL7B, BCO1, BCO2, BCRP2, BCS1L, BDKRB2, BEX4, BFAR, BGN, BICRAL, BLTP3A, BMERB1, BMP6, BMPR1A, BOC, BORA, BORCS7, BORCS7-ASMT, BRAP, BRD3OS, BRD9, BRF1, BRF2, BRIP1,
BRME1, BRMS1, BRPF3, BSN, BSN-DT, BST1, BTBD2, BTBD8, BTBD9, BTF3, BTN3A1, BTRC, BUB1B, BUD23, BZW2, C11orf65, C14orf39, C15orf40, C17orf107, C18ORF21, C18orf32, C19orf25, C19orf44, C1GALT1C1, C1orf122,
C20orf96, C2CD4D, C2orf15, C2orf42, C4orf33, C5orf15, C5orf34, C5orf63, C6orf132, C8orf44, C8orf44-SGK3, C8orf48, C8orf82, C9orf72, CA13, CA5B, CAAP1, CABCOCO1, CACFD1, CACHD1, CACNB1, CADPS2, CALR3, CAMK4, CAPN15,
CAPN2, CAPN5, CAPZA2, CARD19, CARD8, CARD9, CARMIL1, CASK, CASP3, CASP6, CASQ2, CASTOR3P, CATSPERG, CBFA2T2, CBY1, CC2D1A, CC2D2B, CCDC110, CCDC112, CCDC117, CCDC121, CCDC13, CCDC134, CCDC138, CCDC144BP,
CCDC150, CCDC159, CCDC169, CCDC169-SOHLH2, CCDC171, CCDC18, CCDC180, CCDC181, CCDC184, CCDC191, CCDC22, CCDC24, CCDC38, CCDC69, CCDC7, CCDC81, CCDC88A, CCKAR, CCNO, CCNQ, CCT6A2P, CCZ1B, CD320, CD40, CD55,
CD72, CD80, CD99L2, CD99P1, CDA, CDC42BPB, CDC42SE2, CDCA5, CDCA7, CDCA7L, CDCP2, CDIN1, CDK18, CDK5R1, CDK7, CDKL2, CDKL4, CDS1, CDV3, CELF1, CENPC, CENPH, CENPL, CENPO, CEP131,
CEP295, CEP41, CEP44, CEP70, CEP78, CEP85, CEP89, CEP97, CERT1, CETN3, CFAP161, CFAP206, CFAP221, CFAP263, CFAP299, CFAP300, CFAP43, CFAP44, CFAP52, CFAP91, CGNL1, CH25H, CHAC2, CHAF1B, CHCHD6,
CHFR, CHIC1, CHLSN, CHM, CHN1, CHRD, CHST2, CHST4, CIB2, CIDECP1, CILP, CIMAP1D, CIMAP3, CIMIP2B, CIMIP2C, CIMIP5, CIPC, CIRSR, CISD2, CIT, CLCN4, CLCN6, CLDN23, CLDN4, CLDND1,
CLEC2B, CLIP2, CLN3, CLSTN1, CLSTN3, CLYBL, CMSS1, CMTM5, CMTM7, CMTM8, CNPY4, CNTLN, CNTNAP1, COA4, COBLL1, COL12A1, COL21A1, COL25A1, COL4A1, COL4A2, COMMD7, COMT, COPG2, COPRS, COPS2,
COPS3, COPS5, CORIN, CORO2B, COX11, COX7A2, CPD, CPEB3, CPNE8, CPSF4, CPT1C, CPTP, CRABP2, CRADD, CRB1, CREB3, CREBBP, CRPPA, CSF3R, CST9, CSTF2, CTDSPL, CTH, CTSC, CTSK,
CTSO, CTSS, CTTNBP2, CTU2, CUL3, CUTC, CWC22, CWC27, CX3CL1, CXCL12, CXXC4, CYB561, CYB561D1, CYB5A, CYB5R2, CYBRD1, CYCS, CYFIP1, CYP2U1, CYP39A1, CYP7B1, CYSRT1, CYTOR, D2HGDH, DAB2IP,
DAP, DAPK2, DARS2, DAW1, DBF4B, DBNDD2, DCAF1, DCAF15, DCAF17, DCAF4, DCAF6, DCBLD2, DCDC1, DCHS1, DCLK2, DCLRE1A, DCTPP1, DDIT4L, DDO, DDX11, DDX11L2, DDX12P, DDX51, DDX54, DDX60,
DDX60L, DECR1, DEDD2, DEF8, DEMA1, DENND3, DENND6B, DEUP1, DEXI, DGCR6, DGCR6L, DGKI, DGUOK, DHDH, DHRS13, DHRS3, DHRS4, DHX29, DHX33, DHX40, DHX57, DIAPH3, DISC1, DKFZP434A062, DKK2,
DKK3, DLG5, DMTF1, DNAAF4-CCPG1, DNAH12, DNAI2, DNAJB4, DNAJB6, DNAJC1, DNAJC12, DNAJC18, DNAJC24, DNAJC28, DNAJC3, DNAJC30, DNAL1, DNAL4, DNM3, DNMT3B, DOCK1, DOCK9, DOHH, DPF3, DPH5, DPY19L2,
DPY19L2P2, DPY19L3, DPY19L4, DPY30, DRAM1, DRC1, DRC2, DSCC1, DTNB, DTNBP1, DTWD2, DUSP1, DUSP18, DUSP2, DUSP22, DUSP6, DVL1, DYNLRB2, DYNLT1, DYNLT2B, DYNLT3, DYNLT4, DYNLT5, DYRK3, DZIP1L,
EAF2, ECHDC2, ECHDC3, ECI1, ECM1, ECM2, ECT2L, EDEM1, EEF1AKMT1, EEF1AKMT3, EEF1D, EEF1DP3, EEF2, EEF2KMT, EEFSEC, EFCAB12, EFCAB7, EFHC2, EFHD2, EFNA5, EFNB2, EGR3, EHHADH, EHMT1, EIF1AD,
EIF2A, EIF2AK2, EIF2B2, EIF2D, EIF3G, ELF1, ELMOD3, ELOB, ELOC, ELOF1, ELOVL1, ELOVL4, ELP6, EML1, EMP3, ENO4, ENOX2, ENPP1, ENTPD3-AS1, ENTPD5, ENTR1, EOLA2, EP400, EPB41L5, EPC2,
EPHA4, EPHB1, EPHX2, EPHX4, ERAP1, ERC1, ERCC6L, ERG, ERH, ERLEC1, ERMN, ERMP1, ERP44, ESRRA, EXD2, EXO5, EXOC3, EXOC3-AS1, EXOSC10, EYA3, EZH2, F2R, F2RL1, F3, FAAP24,
FADD, FAHD1, FAHD2A, FAIM2, FAM110A, FAM117A, FAM117B, FAM124A, FAM151B, FAM161A, FAM168B, FAM171A1, FAM184A, FAM185A, FAM218A, FAM225A, FAM24B, FAM24B-CUZD1, FAM3A, FAM47E-STBD1, FAM50B, FAM53C, FAM66B, FAM66C, FAM81A,
FAM86C1P, FAM86C2P, FAM86EP, FAM86FP, FAM86HP, FANCA, FANCB, FAP, FARS2, FBF1, FBLN7, FBXL13, FBXO17, FBXO22, FBXO24, FBXO31, FBXO43, FBXO45, FBXO47, FBXO8, FBXW7, FBXW9, FCGRT, FDPS, FGF1,
FGF14-IT1, FGFR1OP2, FGFR4, FGGY, FGL2, FHIP1A, FHIT, FIG4, FIS1, FJX1, FKBP14, FKBP1B, FKBP9, FKTN, FLACC1, FLI1, FLJ36777, FLJ42393, FLNA, FLVCR2, FMC1, FN3KRP, FNDC4, FOXK2, FOXN2,
FPGT, FPGT-TNNI3K, FRAS1, FRMPD4, FRZB, FSD1L, FTO, FUCA2, FUNDC2, FUZ, FXN, FYCO1, G0S2, GAB1, GALNS, GALNT11, GAMT, GAREM1, GARRE1, GART, GAS1, GAS5, GATB, GATD1, GBP3,
GCA, GDAP1, GDI1, GET4, GFER, GFRA1, GGT1, GHR, GIMAP2, GINM1, GINS3, GIPC1, GIPC2, GK, GLDN, GLI4, GLO1, GLOD4, GLRB, GM2A, GMDS, GMEB2, GMNC, GNAS-AS1, GNB1,
GNE, GNMT, GNPTAB, GNPTG, GNS, GOLPH3L, GON4L, GPAT3, GPATCH1, GPATCH2, GPC1, GPKOW, GPR137C, GPR161, GPR176, GPR3, GPR39, GPR75, GPR75-ASB3, GPRC5B, GPSM1, GRAMD1B, GRAMD1C, GRIA1, GRIPAP1,
GRN, GSTM2, GSTM4, GSTT1, GTF2H1, GTPBP10, GTPBP4, GTSE1, GUSBP2, GYG1, H2AC20, H2AC25, H2AC6, H2BC14, H2BC21, H2BC26, H2BC4, H2BC5, H2BC6, H2BC8, H4C4, HACD4, HACE1, HACL2, HAGH,
HAR1B, HAX1, HCAR1, HCG25, HDAC3, HECA, HECTD1, HECTD3, HELB, HELQ, HEMK1, HEMK2, HENMT1, HERC1, HERC3, HERC6, HEXD, HEXIM1, HGF, HHIP, HIGD2B, HLA-H, HLA-L, HMCN1, HMGA1P7,
HNRNPLL, HOMER3, HOXB7, HP1BP3, HPF1, HPS1, HPS5, HR, HRAS, HRH1, HSCB, HSD17B11, HSD17B7P2, HSPA12A, HSPA6, HTT, HTT-AS, HYI, IBSP, ICAM2, ICE1, IDH3B, IDS, IFIH1, IFIT1,
IFIT2, IFNLR1, IFT172, IFT56, IFT74, IGFBP6, IGHMBP2, IGSF9, IKBKB, IKBKG, IKZF2, IL17RC, IL21R, IL4R, IL7, IMPA1, IMPACT, INAVA, ING3, INGX, INMT, INMT-MINDY4, INO80, INPP5E, INPPL1,
INSR, INSYN2A, INTS11, INTS3, IP6K1, IPMK, IQCB1, IQCH, IRX2, ISG15, ISL2, IST1, ITGA1, ITGA2, ITGB3BP, ITPKB, JAK3, JMJD4, JMJD7, JMJD7-PLA2G4B, JOSD2, KAT2B, KBTBD7, KCND1, KCNE3,
KCNJ18, KCNMB1, KCNQ5, KCNS1, KCNT2, KCTD11, KCTD2, KDM1A, KDM6B, KDSR, KIAA0513, KIAA0586, KIAA0753, KIAA0825, KIF16B, KIF18B, KIF23, KIF6, KLHDC4, KLHL2, KLHL25, KLHL28, KLHL29, KLHL3, KLHL33,
KLHL4, KLHL5, KLHL8, KMO, KMT2C, KMT2E, KPNA5, KRABD1, KRABD3, KRABD4, KRT10-AS1, KRT18, KRT222, KY, LACTB, LAMTOR2, LARP6, LARS2, LCA5, LCLAT1, LCMT2, LCTL, LDAF1, LDAH, LDLRAP1,
LEPROTL1, LGALSL, LGMN, LHFPL1, LHPP, LIN7C, LIN9, LINC00235, LINC00240, LINC00339, LINC00482, LINC00526, LINC00574, LINC00652, LINC00685, LINC01465, LINC01546, LINC01816, LINC02872, LINC02897, LINC03042, LIPT1, LIPT2, LMBR1, LMF2,
LMNTD1, LOC100131347, LOC100134868, LOC100270746, LOC100270804, LOC100287846, LOC100287944, LOC100288069, LOC100288846, LOC100288974, LOC100289361, LOC100289561, LOC100499484, LOC100505715, LOC100506469, LOC100507373, LOC100507501, LOC100507557, LOC100630923, LOC148709, LOC152225, LOC220729, LOC285074, LOC285626, LOC286189,
LOC339529, LOC339803, LOC339807, LOC344967, LOC374443, LOC389247, LOC389705, LOC389765, LOC399815, LOC400548, LOC400940, LOC439994, LOC441242, LOC441666, LOC554206, LOC642846, LOC643733, LOC643923, LOC644145, LOC644554, LOC644656, LOC644961, LOC645513, LOC646762, LOC648987,
LOC652276, LOC728084, LOC728613, LOC728752, LOC730102, LOXL4, LRBA, LRCH1, LRCH3, LRCH4, LRGUK, LRIF1, LRIG1, LRRC20, LRRC23, LRRC41, LRRC61, LRRFIP2, LRRIQ3, LRRK1, LRRN4CL, LSM4, LSMEM2, LY6E, LY6E-DT,
LY6K, LY6S-AS1, LY96, LYPD5, LYRM4, LYRM9, LYSMD3, LZTFL1, MACF1, MACO1, MACROD1, MACROH2A2, MAGED1, MAGEE1, MAGEH1, MALAT1, MAN1A1, MAN1B1, MAN2A1, MAN2B2, MAN2C1, MANBA, MANF, MANSC1, MAOA,
MAP1LC3B2, MAP1S, MAP3K5, MAP7, MAP7D3, MAPDA, MAPK1IP1L, MAPK3, MAPK9, MAPKAPK5, MAPKAPK5-AS1, MAPT, MARCHF3, MARCHF5, MARK1, MARVELD2, MAST4, MATCAP1, MBTD1, MCC, MCFD2, MCM10, MCMDC2, MCOLN2, MDP1,
ME2, MEAK7, MECP2, MED19, MED30, MEGF10, MELTF, MERTK, METAP1D, METRN, METTL1, METTL14, METTL16, METTL22, METTL2B, METTL5, METTL8, MEX3B, MFAP4, MFF, MFSD11, MFSD2A, MGAT2, MGC45800, MGC72080,
MGMT, MIB2, MICAL1, MID2, MINAR1, MIR106B, MIR1243, MIR1248, MIR1306, MIR1469, MIR152, MIR153-1, MIR1539, MIR17, MIR18A, MIR199B, MIR19A, MIR19B1, MIR20A, MIR30A, MIR30D, MIR3154, MIR3155A, MIR3175, MIR330,
MIR34A, MIR4322, MIR4426, MIR4439, MIR4530, MIR4664, MIR4792, MIR601, MIR623, MIR628, MIR636, MIR639, MIR661, MIR933, MIRLET7B, MIRLET7I, MISO1, MITD1, MITF, MLC1, MLF1, MLLT10, MMS19, MN1, MND1,
MOB1A, MOB3A, MOCOS, MOGAT1, MON1B, MORN2, MOXD1, MPC2, MPLKIP, MPST, MPV17, MPZL3, MRGBP, MRGPRE, MRPL1, MRPL12, MRPL21, MRPL30, MRPL41, MRPL45, MRPL50, MRPL51, MRPL54, MRPL58, MRPS18C,
MSANTD4, MSL3B, MSMO1, MST1, MSX2, MT1A, MT1M, MT1X, MTA2, MTA3, MTHFD2L, MTHFR, MTHFS, MTIF2, MTMR1, MTMR12, MTMR9, MTREX, MTRNR2L3, MTX3, MUC1, MVD, MX1, MX2, MYCBP,
MYH10, MYO5A, MYO9A, MYOM2, MZT1, N4BP1, N4BP2, N4BP2L1, NAA30, NAA60, NAALAD2, NACAD, NADSYN1, NAE1, NALCN, NALF1, NANP, NBN, NCAPH2, NCK1, NCOR1, NDP, NDST1, NDUFA1, NDUFA6,
NDUFAB1, NDUFB11, NDUFB9, NDUFS4, NDUFV1, NDUFV3, NEDD4L, NEK10, NEK3, NELFB, NEMP1, NEO1, NEU1, NEURL4, NFATC2, NFE2, NFIL3, NFKBID, NFX1, NFYC, NGDN, NGLY1, NHLRC2, NHSL3, NICOL1,
NINL, NIPA1, NIPAL1, NIPBL, NIT2, NKIRAS1, NKRF, NKX3-1, NKX6-1, NLRP1, NLRP14, NLRP3, NLRX1, NME9, NMI, NMT2, NNT, NOA1, NOG, NOL9, NOP56, NOTCH1, NPAT, NPC1, NR2C1,
NR2F6, NR6A1, NRIP2, NT5C3B, NT5DC2, NTAN1, NTPCR, NUAK1, NUDC, NUDT15, NUDT16L2P, NUDT18, NUDT9, NUP54, NUSAP1, OAS2, ODAD4, OFD1, OGFOD3, OGFRL1, OGN, OIP5, OIP5-AS1, OLA1, OMA1,
OPA3, OPHN1, OPLAH, OPTN, ORC1, ORC3, ORMDL2, OSBP2, OSBPL1A, OSBPL6, OSER1, OSTM1, OTUD3, OXR1, OXSM, OXTR, P2RX4, P2RX6P, P2RX7, PABPC1L, PACC1, PACRG, PACS1, PACS2, PAFAH1B3,
PAFAH2, PAG1, PAIP2B, PALM2AKAP2, PALS2, PAN3-AS1, PANX3, PAQR4, PARD3B, PARG, PARP15, PARS2, PBK, PCBD2, PCCB, PCDHB14, PCDHB5, PCDHGA10, PCED1A, PCMT1, PCSK5, PDCD1LG2, PDCD2L, PDCL3, PDE3A,
PDE4A, PDK3, PDLIM1, PDLIM3, PDP1, PDXDC2P, PEAK3, PEMT, PENK, PER3, PET100, PEX10, PEX11A, PEX13, PEX7, PFAS, PGAM5, PGAP1, PGBD2, PGBP, PGM2L1, PHC1, PHC2, PHF20, PHF5A,
PHLDA2, PHPT1, PI4K2A, PI4KB, PIAS3, PID1, PIGA, PIGB, PIGH, PIGY, PIGZ, PIK3IP1, PILRB, PIP5KL1, PIR, PJA2, PKIB, PKMYT1, PKP1, PLA2G12A, PLA2G4C, PLA2R1, PLAAT5, PLAT, PLBD1,
PLCXD1, PLD1, PLEKHA1, PLEKHA3, PLEKHG3, PLEKHH2, PLEKHM1P1, PLK4, PLXDC2, PM20D2, PMM2, PMS2P1, POC1B, POC1B-GALNT4, PODNL1, POLB, POLD3, POLE, POLE4, POLK, POLQ, POLR1D, POLR1G, POLR2J3, POLR2L,
POLR3K, POM121C, POM121L2, PON3, POPDC1, POU6F1, PP12613, PPARA, PPARGC1A, PPFIBP2, PPIC, PPIL1, PPIL6, PPM1D, PPP1R13L, PPP1R14C, PPP1R21, PPP1R26, PPP1R3F, PPP1R3G, PPP2R5D, PPTC7, PQBP1, PRDM10, PRDM10-DT,
PRDM15, PRECSIT, PRELP, PRIMPOL, PRKAA1, PRKAA2, PRKACB, PROCR, PROX1, PRPF31, PRPS2, PRR12, PRR29, PRR7, PRRG4, PRSS12, PRSS54, PRTG, PSEN1, PSEN2, PSMC4, PSMD10, PSMD3, PSMD5, PSME4,
PSMG2, PSTPIP2, PTCD1, PTCH2, PTENP1, PTGDR, PTGER2, PTGES2, PTGFRN, PTGR1, PTGS2, PTOV1, PTPDC1, PTPN18, PTPRZ1, PWP2, PXMP2, PXMP4, PYCR1, PYCR2, PYGL, PYROXD2, QPCT, QSER1, QTRT1,
QTRT2, R3HCC1, R3HDM4, RAB11FIP2, RAB15, RAB30, RAB38, RAB3IP, RAB40B, RAB4B, RAB4B-EGLN2, RAB6B, RAB8A, RAB8B, RABEP2, RABGEF1, RABL2A, RABL2B, RAD51, RAD51AP2, RAD54L, RADX, RAET1K, RALB, RALGAPA1,
RAMAC, RANBP10, RANBP2, RAPGEF2, RARB, RARRES1, RARS2, RASSF3, RAVER2, RB1, RBAK, RBAK-RBAKDN, RBFA, RBL1, RBM10, RBM19, RBM28, RBPMS, RC3H2, RCAN3, RCAN3AS, RCBTB1, RCBTB2, RCHY1, RCL1,
RCOR3, RDH14, REEP6, RELB, RELL1, RETSAT, RFK, RFNG, RFXANK, RGS10, RGS17, RGS22, RHO, RHOBTB3, RHPN1, RHPN1-AS1, RIBC2, RIC8B, RICTOR, RIGI, RILP, RIMS1, RIN1, RIN3, RIOK3,
RIPOR3, RITA1, RMI2, RMND5A, RMND5B, RNASET2, RNF113A, RNF121, RNF125, RNF135, RNF152, RNF166, RNF167, RNF20, RNF217, RNF32, RNF32-DT, RNF38, RNF43, RNF44, RNF8, RNGTT, RNLS, RNU4ATAC, ROCK2,
ROGDI, ROPN1L, RPF2, RPGRIP1L, RPL15, RPL23A, RPL23AP53, RPL23AP7, RPL24, RPL36AL, RPL39L, RPL7, RPP14, RPP38, RPP38-DT, RPP40, RPPH1, RPS6KA5, RRN3P3, RRP7A, RSBN1, RSF1, RSPH1, RSPH4A, RSRC1,
RUSC2, RWDD4, RYBP, S100B, S100PBP, S1PR1, S1PR2, S1PR3, SAC3D1, SACK1B, SAFB, SAFB2, SAMD12-AS1, SAP130, SAR1B, SAYSD1, SBDSP1, SCAMP3, SCAMP4, SCARA5, SCARNA10, SCARNA12, SCARNA13, SCARNA20, SCLT1,
SCML2, SCN9A, SCRN3, SDF2L1, SDHAP1, SDHAP2, SEC11C, SEC24A, SEC24C, SEC61A2, SELENOI, SEMA3B, SEMA4F, SENP6, SEPTIN5, SEPTIN7P2, SEPTIN7P9, SERGEF, SERHL2, SERP1, SERPINA12, SETBP1, SFR1, SFXN2, SFXN5,
SGIP1, SGK3, SGO2, SH2D5, SH3BGRL3, SH3KBP1, SH3TC2, SHFL, SHISA2, SHLD1, SHROOM4, SIAH1, SIK1, SIL1, SIM2, SIRAL2, SIRT5, SIX5, SLAMF9, SLC10A7, SLC17A5, SLC17A7, SLC18B1, SLC19A1, SLC19A2,
SLC19A3, SLC22A4, SLC25A16, SLC25A21, SLC25A23, SLC25A27, SLC25A35, SLC25A46, SLC25A5-AS1, SLC25A6, SLC26A2, SLC2A12, SLC2A8, SLC30A7, SLC30A9, SLC31A1, SLC35A2, SLC35B4, SLC35D2, SLC35E2B, SLC35E4, SLC35F2, SLC35G2, SLC36A4, SLC37A2,
SLC38A7, SLC39A8, SLC39A9, SLC40A1, SLC41A3, SLC44A1, SLC44A3, SLC4A4, SLC60A2, SLC67A2, SLC71A2, SLC75A1, SLC7A8, SLC8A1, SLC9A3-OT1, SLC9A6, SLC9A7, SLC9A7P1, SLC9A9, SLEAR, SLF1, SLFN12, SLFN12L, SLFN13, SLIRP,
SLIRP-OT1, SLIT3, SLK, SLU7, SLX4, SMAGP, SMIM10, SMIM13, SMIM19, SMIM20, SMIM26, SMIM43, SMIM8, SMO, SMOC1, SMOC2, SMPD2, SMYD2, SNAP29, SNAP47, SNORA17A, SNORA31, SNORA33, SNORA3A, SNORA44,
SNORA46, SNORA61, SNORA62, SNORA64, SNORA71A, SNORA74A, SNORA7B, SNORA81, SNORD100, SNORD105, SNORD19, SNORD28, SNORD32A, SNORD50A, SNORD60, SNORD61, SNORD82, SNORD93, SNRNP40, SNRPE, SNTA1, SNU13, SNX14, SNX15, SNX6,
SOAT1, SOCS1, SOD3, SON, SORBS1, SORBS3, SORD, SOS2, SOX5, SPAG5, SPAG5-AS1, SPAST, SPATA18, SPATC1L, SPC25, SPDL1, SPEF2, SPG11, SPG7, SPIN2B, SPIN3, SPIN4, SPINDOC, SPMIP4, SPP1,
SPTBN5, SPTLC3, SRA1, SRCAP, SREK1IP1, SRM, SRP9, SRPK2, SSBP4, SSR4, ST20, ST20-MTHFS, ST3GAL3, ST7-AS1, STAG1, STAG3L4, STAR, STARD3, STARD4, STARD5, STARD9, STAT5A, STAU2, STEAP1, STEAP1B,
STEAP3, STIM2, STING1, STK3, STK32C, STK33, STK40, STPG1, STPG2, STRA13, STT3A, STX11, STXBP4, STXBP6, SUGT1P1, SULT1C4, SUMF1, SUSD1, SUV39H1, SUZ12P1, SVIP, SWAP70, SYMPK, SYNE2, SYNE4,
SYNGR1, SYNRG, SYPL1, SYTL1, TADA1, TADA2A, TAF2, TAF5L, TAF9B, TARS2, TARS3, TASP1, TBC1D14, TBC1D8, TBC1D9, TBCE, TCEAL1, TCEAL3, TCF25, TCTN2, TDP1, TDRKH, TEAD2, TEAD4, TEC,
TECPR1, TECR, TEF, TEKT2, TENT5C, TET1, TFAP4, TFPT, TGFA, TGIF2-RAB5IF, THAP10, THAP6, THAP8, THEM4, THG1L, THOC3, THOC5, THRB, TIGD5, TIGD7, TIMM13, TIMM23, TIMM29, TIMM9, TIPRL,
TLCD3A, TLCD4-RWDD3, TLE1, TLN1, TLR1, TLR2, TLR3, TM9SF2, TMBIM4, TMCO4, TMED1, TMED5, TMEM106C, TMEM117, TMEM120A, TMEM126B, TMEM128, TMEM131, TMEM14A, TMEM150C, TMEM158, TMEM160, TMEM170B, TMEM177, TMEM186,
TMEM192, TMEM204, TMEM205, TMEM219, TMEM234, TMEM242, TMEM255B, TMEM256, TMEM256-PLSCR3, TMEM26, TMEM267, TMEM37, TMEM45A, TMEM50B, TMEM54, TMEM87B, TMEM91, TMEM97, TMEM98, TMLHE, TMPO, TMSB15B, TMT1B, TNFAIP8, TNFRSF10A,
TNFRSF14, TNFRSF19, TNFRSF21, TNFSF10, TNFSF11, TNFSF12, TNFSF12-TNFSF13, TNK2, TNKS2, TNNC1, TOGARAM1, TOMM20L, TOP1MT, TOP6BL, TP53BP2, TP53I3, TPD52L1, TPMT, TPRG1L, TPRKB, TPTE2P1, TPX2, TRAM1L1, TRAP1, TRAPPC1,
TRAPPC11, TRAPPC13, TRERF1, TRIM14, TRIM21, TRIM23, TRIM33, TRIM44, TRIM56, TRIM61, TRIM62, TRIM66, TRIM9, TRIP13, TRIR, TRMO, TRMT10C, TRMT11, TRMT13, TRMT2B, TSACC, TSFM, TSGA10, TSLIG3C, TSNARE1,
TSPAN12, TSPAN13, TSPAN4, TSPAN9, TSR2, TSR3, TST, TTC19, TTC23L, TTC28, TTC29, TTC33, TTI2, TTK, TTLL1, TTLL11, TTLL9, TUBA1C, TUBB2A, TUBB3, TUBB4B, TUBGCP3, TUBGCP4, TUG1, TULP3,
TUSC2, TVP23B, TVP23C, TVP23C-CDRT4, TXLNG, TXNDC12, TXNDC16, TXNDC17, TXNDC8, TXNDC9, TXNRD1, TXNRD2, TYMSOS, TYW1, U2SURP, UBA7, UBALD1, UBASH3B, UBB, UBE2D3, UBE2F, UBE2F-SCLY, UBE2L6, UBE2Q2P1, UBE2R2,
UBE2V2, UBE4A, UBLCP1, UBN1, UBQLN1, UBXN2A, UBXN7, UBXN8, UCP2, ULBP1, ULBP3, ULK3, UPF2, UPF3B, UQCC1, UQCR10, UQCRB, UQCRH, UQCRQ, URB2, USE1, USP13, USP15, USP2, USP34,
USP4, USP40, USP48, USP51, UTP14A, UTP20, UTP3, UVSSA, UXS1, VAMP5, VAMP7, VCPKMT, VMA21, VMA22, VPS16, VPS28, VPS37C, VPS45, VPS8, VRK3, VTA1, VTI1B, VTRNA1-1, WARS2, WASF2,
WASHC2A, WASHC2C, WBP2, WBP4, WDFY1, YJU2, ZNF473CR, ZNF875, ZNG1A
